Organism: Homo sapiens
Source: DISEASES (Jensen lab), experiments channel; confidence from 1 to 5

Genes annotated directly (3):
- SCN9A (sodium voltage-gated channel alpha subunit 9): confidence 2, TIGA
- TTC21B (tetratricopeptide repeat domain 21B): confidence 2, TIGA
- SCN1A (sodium voltage-gated channel alpha subunit 1): confidence 2, TIGA

Genes annotated directly: confidence 1, TIGA (39):
- ADPGK (ADP dependent glucokinase)
- BBS4 (Bardet-Biedl syndrome 4)
- CAMSAP2 (calmodulin regulated spectrin associated protein family member 2)
- CBX1 (chromobox 1)
- CDK5RAP3 (CDK5 regulatory subunit associated protein 3)
- CHRM3 (cholinergic receptor muscarinic 3)
- CNEP1R1 (CTD nuclear envelope phosphatase 1 regulatory subunit 1)
- COPZ2 (coat protein complex I subunit zeta 2)
- CRAMP1 (cramped chromatin regulator 1)
- EXT1 (exostosin glycosyltransferase 1)
- GPR25 (G protein-coupled receptor 25)
- GRM3 (glutamate metabotropic receptor 3)
- HACE1 (HECT domain and ankyrin repeat containing E3 ubiquitin protein ligase 1)
- HEATR3 (HEAT repeat containing 3)
- IFNA1 (interferon alpha 1)
- IFNA13 (interferon alpha 13)
- IFNA2 (interferon alpha 2)
- IFNA5 (interferon alpha 5)
- IFNA6 (interferon alpha 6)
- IFNA8 (interferon alpha 8)
- IFT140 (intraflagellar transport 140)
- INAVA (innate immunity activator)
- JPT2 (Jupiter microtubule associated homolog 2)
- KLHL9 (kelch like family member 9)
- MAPK8IP3 (mitogen-activated protein kinase 8 interacting protein 3)
- MED30 (mediator complex subunit 30)
- MMP1 (matrix metallopeptidase 1)
- MMP10 (matrix metallopeptidase 10)
- MMP20 (matrix metallopeptidase 20)
- MMP27 (matrix metallopeptidase 27)
- MMP8 (matrix metallopeptidase 8)
- NFE2L1 (NFE2 like bZIP transcription factor 1)
- PNPO (pyridoxamine 5'-phosphate oxidase)
- PRR15L (proline rich 15 like)
- SAMD12 (sterile alpha motif domain containing 12)
- SKAP1 (src kinase associated phosphoprotein 1)
- SNX11 (sorting nexin 11)
- TNKS (tankyrase)
- ZEB2 (zinc finger E-box binding homeobox 2)

Further genes annotated to more specific terms (32):
KRTAP7-1 KIAA2012 PTPRK STMND1 FZD7 NAB1 KRTAP21-3 KRTAP8-1 PCDH7 GMPS GABRA2 ASS1 KLHL29 KRTAP11-1 KRTAP21-2 CDK15 KRTAP21-1 SP6 TRIM36 GLS TBC1D32 VRK2 THEMIS ATAD2B FUBP3
NEMP2 PLCH1 GABRG1 MISO1 SLC33A1 HMCN2 SP2

Term: epilepsy
A brain disease that is characterized by the occurrance of at least two unprovoked seizures resulting from a persistent epileptogenic abnormality of the brain that is able to spontaneously generate paroxysmal activity and typically manifested by sudden brief episodes of altered or diminished consciousness, involuntary movements, or convulsions.
Identifier: DOID:1826
Synonyms: aura; auras; awakening epilepsy; convulsions; cryptogenic epilepsies; cryptogenic epilepsy
Parent terms: is a brain disease
Child terms with annotated genes: generalized epilepsy (28); focal epilepsy (13)
